Organism: Homo sapiens
Source: Rat Genome Database disease ontology annotations
Evidence codes: EXP inferred from experiment; IAGP association of genotype and phenotype

Genes annotated directly (1):
- NANS (N-acetylneuraminate synthase): EXP from CTD; IAGP from OMIM

Disease: spondyloepimetaphyseal dysplasia, Genevieve-type
A spondyloepimetaphyseal dysplasia that is characterized by infantile-onset severe developmental delay and skeletal dysplasia, including short stature, premature carpal ossification, platyspondyly, longitudinal metaphyseal striations, and small epiphyses and has material basis in homozygous or compound heterozygous mutation in the NANS gene on chromosome 9q22.
Identifier: DOID:0080576
Synonyms: NANS deficiency; SEMDG; SEMD, Genevieve type
Parent terms: is a autosomal recessive disease; is a spondyloepimetaphyseal dysplasia; is a intellectual disability; is a microcephaly; is a Hirsutism; is a Ataxia
